Disease: Polymicrogyria with Optic Nerve Hypoplasia
Species: Rattus norvegicus
Database: Rat Genome Database disease ontology annotations
Identifier: DOID:9006775
Parent terms: is a complex cortical dysplasia with other brain malformations
Evidence codes: ISO sequence orthology

Genes annotated directly (1):
- Tuba8 (tubulin, alpha 8): ISO from ClinVar PMID:18414213
